Organism: Homo sapiens
Source: Harmonizome dataset TISSUES Text-mining Tissue Protein Expression Evidence Scores
Set type: tissue
Association: protein-tissue associations from automated text-mining of biomedical literature
Measurement: association by text-mining

Genes (1642):
ABCB1, TP53, CALCOCO2, CASP3, TYMS, SI, CDH1, AKT1, BAX, OCLN, TOP1, CCND1, PTGS2, CDKN1A, TJP1, HRAS, KRAS, TNFSF10, CA7, ANXA5, NRAS, MUC2, EGFR, CDX2, CASP8,
PARP1, BIRC5, CXCL8, HNF4A, ABCG2, TNF, CFTR, CASP9, IL1B, CLDN1, ABCC3, JUN, BCL2L1, CLDN7, MLH1, SRC, ABCC2, ODC1, CDK2, FN1, CYP3A4, MMP7, TGFB1, TFF3, SLC15A1,
CHEK1, HDAC9, CDK4, CCNB1, FURIN, CD44, NFKBIA, APC, VDR, NR1I2, NPC1L1, PROM1, DPP4, CDX1, MRPS7, CTNNB1, H2AX, CLDN4, MMP2, TYMP, ALPG, NQO1, ALPP, ALPL, TNFRSF10B,
MMP9, PPARG, APOB, MTOR, XIAP, ALPI, MUC1, LCT, STAT3, UGT1A1, CEACAM5, GSTA1, NTS, FASLG, MSH2, DNMT1, SLC35A2, SLC11A2, SMAD4, VIP, HNF1A, CDK1, SLC36A1, DNMT3B, MUC5B,
PCNA, GAST, INS, HSPA4, TF, CYP1A1, UGT1A6, MAPK8, ICAM1, GSTA2, NOX1, SLC16A1, CEACAM6, PIGR, CDC25C, IGF1R, SYNE1, AXIN1, TLR5, GSTA4, VEGFA, RAC1, RAC3, GSTA3, ALB,
ABCC1, FTH1, CEACAM1, EPCAM, B3GAT2, TLR4, MUC3A, IGF1, ZHX2, SELE, ERBB2, MET, CCL20, LGR5, HIF1A, HSP90AA1, SLCO2B1, UGT1A9, LPA, PPIG, HDAC1, MAPK3, UGT1A10, H3-7, AHR,
TFRC, NR1H4, PTEN, CAT, H3-3B, H3-3A, IFNA1, PXN, DPYD, SLC10A2, FTL, AREG, HEPH, STAT1, UGT1A8, ATM, IL6, LGALS7, PIK3CA, FOS, LOX, MAPK14, MYC, CDC42, SOD2,
CDKN2A, KLF4, FLT1, IGHV3-30, TJP2, GSK3B, CSN1S1, DIABLO, UGT1A5, AURKB, GSTP1, CA9, C19orf48P, MYLK, CASP7, CCKBR, CAV1, LTF, UGT1A7, AIFM1, ABCC4, UGT1A3, SLC2A2, DHFR, GPX2,
EIF2AK3, SLC5A6, UGT1A4, APOA1, ANPEP, NTSR1, CSK, DEFB4A, CLDN3, GUCY2C, ITGA2, GLB1, CDKN1B, DNAH8, MTTP, ZEB1, DNTT, MVP, ERBB3, TOB1, AXIN2, CTNND1, MSH6, TRPV6, CBS,
UPP1, PTPA, HMGCR, PPARA, ENPP7, LEF1, TSPO, CYBRD1, SLC26A3, KDR, MCRIP2, CRYZ, TNFRSF1A, GDF15, AK6, LGALS3, TLR2, GAPDH, MIR145, PLAU, PRKDC, CD55, CDC25A, DACH1, PLK1,
IL2, F2RL1, MYLK3, ST6GAL1, SLC40A1, CSE1L, GPX1, SREBF2, ABCA1, SLCO1B3, ST8SIA2, DECR1, TFF2, SLFN12, XAF1, MDM2, SLC46A1, ACTB, GADD45A, NHERF2, PRRG1, CD79A, FPGS, ERCC1, CDK6,
PCSK6, TIAM1, MX1, JUP, ZBTB10, GPX4, MGMT, F2, ACTG1, KRT20, NPR1, CXCR4, CD86, CDH17, HDAC2, STX2, TNFRSF10A, BCL2, FADD, AKR1B1, RELA, SAT1, KRT18, PCSK7, RGS19,
CALM3, CALM2, IGFBP2, CALM1, GATA6, STX1A, BIRC2, APAF1, TERT, SRSF1, MUC12, APOA4, PBK, RNGTT, SLC25A26, SMAD2, TAP1, HMOX1, ST14, EZR, BCL2L11, EGR1, SLC2A1, ESR1, TOP3A,
HGF, PDCD4, IGF2, TGFBR2, WNT3A, GPX5, AKR1B10, GRPR, SP1, SLC22A1, MARVELD2, STC1, HNF1B, NOXA1, TNIK, DDIT3, MUC4, TXN, CYP24A1, ESR2, LGALS4, CXCL10, TCN2, NHERF1, FABP6,
RBP2, CCND3, RB1, ACSL5, BIRC7, MIR21, IL1A, MGAT5, KLF5, HPGD, NR1I3, IL17C, FABP2, S100G, GSTT2, ANG, CCL2, ITGB1, HAMP, CYP1A2, IGFBP7, GSTT2B, TXNRD1, ATP7A, CHKA,
PRDX5, NOS2, FUT3, PSMC6, PTPN12, ATF3, RHAG, SLC19A3, IL4, ELAVL1, NFE2L2, ALOX5, PMS2, ITGB4, CTNNA1, SCARB1, GRP, STAT6, CD24, ENDOG, TCF7L2, MSH3, CSF2, PTPRD, BECN1,
EPHB2, S100A4, MRE11, TOLLIP, SLCO1B1, BIRC3, IRF1, KDM4B, HLA-A, HSPD1, SLC2A5, EIF4EBP1, FGF7, STX3, FASN, SLC26A6, IFNB1, ANAPC10, SEBOX, ELANE, LTBR, MAPK9, CD4, LALBA, TFF1,
ILK, BSG, NOTCH1, CEL, KRT8, PPARD, SST, ANXA2, NOXO1, KEAP1, KRT23, TGM2, FOLR1, TIMP1, MAP4, PTGER4, PDCL2, GSTM2, PLG, JUND, SULT1A1, SLC6A6, RUNX3, NFIB, MUC6,
DKK4, MIR221, CBL, KHSRP, IKBKB, LAP3, PTPN11, GART, CXCL12, LAMP1, CREB1, TJP3, LY96, CHPF, PLCG1, MIR192, BBC3, APOC3, TGFB2, CDCP1, XBP1, NUAK1, AKT2, PAK1, SLC9A3,
IGFBP3, JAK2, CARD17P, TNS4, SLC39A4, DUT, PTPN13, TIMP2, FSCN1, SLC19A2, FUT1, SMUG1, CLDN8, SULT1A4, RHOB, CEMIP, SELENOS, MUC17, ETS1, FMNL2, FGF2, CLIC1, BNIP3, LEP, BCL9L,
EIF4E, PRF1, HBEGF, PTPN1, MYD88, SMAD3, PI3, TK1, HK2, NFIA, XRCC6, TFIP11, MYO5B, TENT4A, MGAM, LRRC25, ISX, FGFR2, PLA2G1B, PRDX1, UGT2B7, PRODH, SLC30A5, AKR1C1, PPP1R15A,
UCK1, VEGFC, SLCO1A2, EEA1, KCNN4, RAD51, NFIC, UCKL1, NFIX, CASP2, MUTYH, IGFBP6, NR3C1, SENP2, NOD2, LPAR2, SFN, RPS6KB1, GRB2, H4C3, H4C2, H4C1, H4C6, H4C5, H4C4,
H4C12, H4C11, H4C9, H4C8, H4C15, H4C14, LGALS1, SDC2, ITGA9, SOCS3, H4C13, RARB, H4C16, BNIP3L, RXRA, HDAC3, CBLIF, HSP90B1, CDHR2, PHB2, AIFM2, TYRO3, CTSB, FZD7, DKK1,
EME1, SOAT2, ABCB4, ZNF304, FGF19, CYP27B1, IL13, TRMT9B, CASP4, SLC25A16, ATIC, F11R, GPR35, HLA-B, UCK2, VCL, SLC5A11, VCAM1, PMS1, CASR, POR, EPHA2, IGFBP4, WNT5A, DTX1,
FCGRT, SARS1, SLC23A1, IL15, MS4A12, ABCG8, TNS1, RRM2, MMP10, AURKA, MIR22, FBXO17, GLI1, CAMP, CTSD, SNX1, CDH22, ITGB6, HSF1, HAS3, MMP1, TLCD5, MNX1, UMPS, SULT1C3,
GATA5, GCG, MIR215, BAK1, TLR3, PNLIP, ABCG5, PDZK1, YES1, CHD5, PRKD1, TNFRSF10D, RNASEH2A, SLC60A2, HMGB1, DYRK1B, WIF1, ATR, FGFR4, MIR32, ARHGEF1, ANGPTL4, SLC5A8, CGN, ST3GAL1,
ETV4, HDAC8, CDH2, IL32, ANXA4, EPHB4, MFGE8, SUMF2, PCCA, HPGDS, M6PR, CASP6, P2RY2, ATF4, ST3GAL3, RIPK1, BMI1, CCK, B2M, ADHFE1, FXYD3, CYP2W1, SLC30A1, CILK1, CD58,
SULT1A3, SPIDR, SLC16A5, CYP2D7, XPO1, IFNGR1, OSGIN2, GLDN, CAPZA1, TSPAN8, DCK, SLC31A1, MIR133B, MTDH, GSR, GADD45B, CYP2D6, SLC39A1, ACTA1, CDK2AP1, CYP1B1, SUMO1, SPHK1, CRB3, EFR3B,
F3, AQP3, HFE, IL11, UGT2B4, HMGA2, SPINK1, PTK2, MAPT, INSR, CTU1, PLS1, PKM, MAP2, PKN1, SIRT1, MSN, GCSH, BUB1B, PCSK9, PTTG1, GSTA5, SIAH1, DUOX2, CALR,
AKAP12, SMPD1, YWHAE, SLC1A5, ADCY2, SLC27A4, DNMT3A, TNNI3, ADRA2A, SLC29A1, TNFRSF12A, CFLAR, FOLR2, HPSE, MIR31, PAOX, NCAM1, CLDN2, ITGB8, SLC34A2, CXADR, ITGA6, ITGA3, SPINT1, UPRT,
WEE1, TMSB4X, FGF1, MAN1A1, MEP1A, CYP2B6, GPRASP3, TCF7, CERS6, LRATD2, SGK1, RFLNA, LGALS3BP, S100P, CAB39, CD82, GPR137, SNAI1, STMN1, SP3, HBA1, KRT19, JAK1, NUCLEOLIN, XAGE1B,
SPN, TPT1, SELP, FOXM1, ACVR2A, ATG16L1, ROCK1, HINT1, CCNE1, KDM4D, RDX, GOT2, CEBPD, ZRANB1, GUSB, KDM3A, ITGAL, NPM1, MAP3K20, EIF2S1, IFNA2, LAMP2, GZMB, EEF1A1, EFNB1,
MS4A8, HBA2, DNAJB7, SOX2, TUBA1A, FOSL1, WNT1, TMPRSS4, COL18A1, SREK1IP1, NUP58, ADAM17, SYMPK, CYP2C19, RAD50, ING1, GUK1, SESN1, NHERF4, HSD11B2, USF1, YBX1, LYZ, MIR137, RBCK1,
TLR9, RPS27A, USF2, CANX, DNM2, AMD1, LASP1, SLC6A4, TRPV5, PTGES, CDC25B, FUT2, SLCO3A1, CD320, MAP1LC3B, FUT6, GLS2, SDC1, KCNG1, DSG2, NOTO, CTTN, DIS3, GATA4, AKR1C2,
AFDN, SCGB1D1, DGCR8, CCNB1IP1, NDRG1, CIP2A, MAP7, ATG5, DUOX1, TMEM8B, ACE2, ATP2C1, NKD2, GLI2, PATJ, ID2, TLE1, SERPINB1, CCR6, RAC2, THBS1, ADSL, STARD7, METAP2, COMMD10,
RNH1, DLC1, LMNB1, CYP2C9, ITGA5, MYLK4, RPUSD2, CTSS, ARSH, VANGL1, HDAC11, CDC20, HSPA9, BRCA1, CES1, PTGS1, DR1, ITGB3, ENSA, BCL9, ATP8B1, GLS, TNC, ITGAM, ATF2,
RET, SLC12A1, GUCA2B, MYO1A, DCC, TCFL5, AKR1C4, HMGA1, CLEC19A, WNK2, NMT1, SYTL5, PPP2CA, SLC44A4, SSUH2, TNFRSF1B, REL, UPF2, ACE, FLOT1, REG4, CLPP, SFRP2, OLFM4, CD46,
VWA2, ITGAV, IER5L, GPR180, ABCC13, PTPN3, CXCL1, CCT8, FYN, LIN28B, SNAP23, SPRY2, PRDM2, TOX, PTHLH, HNRNPK, EZH2, ARHGDIB, KCNQ1, FZD10, SLC52A3, PINX1, LRRC24, CREBBP, GPR132,
GPR39, HSP90AB1, SLC16A4, NDRG2, TKT, ROCK1P1, RIN1, ITGB7, CD80, HPD, PIM3, MX2, PRKAR2B, IFNG, ORC6, SMO, UGCG, HDAC6, SLC5A5, PUF60, LAMB2, MAT2A, CDK15, MARVELD3, MYO18B,
SELL, STK11, SULT1C2, RPTOR, TCN1, EIF5A, LDLR, TRRAP, IQGAP1, TOP2B, MIR214, ENC1, CLDN5, CCNG2, ZSCAN18, C2orf68, ITPR3, SLC30A4, PALM2AKAP2, SMS, ANAPC5, PLAAT2, PIM2, C1GALT1C1, PGLYRP3,
GINS4, RETNLB, LTB4R, RPSA, HSD17B6, FRAT1, GPLD1, SPP1, ST3GAL4, CBR3, HECA, NDUFA13, CADM1, GAL3ST2, CTRL, PITRM1, FZD4, CA4, KIAA0753, ZDHHC1, ADM, CD63, POU2AF3, MIR17, RFX6,
BBS9, LGALS9, ERVW-1, CRIP1, GKN1, PDE5A, TPX2, FEM1B, TPM1, PDPK1, CHST5, LCN2, NONO, TP53TG3, MCC, RASSF1, FHL2, SAP30BP, S100A10, RAB8A, MAP2K1, MBTPS1, TM7SF3, IL22RA1, STXBP2,
IP6K3, RBM12, PCBP4, SATB1, ADA, VIPR1, MT2A, CES2, GSN, HNRNPM, HMX2, TAGLN, FAM161B, IL10, CHFR, CORO2A, SP4, QTRT1, PYGB, TRIB3, RGPD1, CXCL5, PYGL, CHRDL1, DHDH,
EPHA1, APOA2, NBPF10, AKR1C3, BRS3, PHF14, IGF2R, HGFAC, SELENOH, E2F4, CCND2, PYY, MMP11, KLK14, LCK, RNF112, PYGM, CP, DVL1, MTSS1, NANOG, HMX1, KAT5, BIK, RNASE1,
FEN1, PPP1R12A, PTGDR, ABCG1, UPB1, ATF6, SNCG, HSPA1A, P4HB, CD9, LDHA, ERBB4, MAP2K3, TFB1M, SULT1A2, CXCR2, POF1B, CD276, EEF1B2, SETD1A, SRSF3, EFNB2, HSPA8, NECTIN1, UGGT1,
MFAP3L, DEFB1, ACTN4, OMG, CHRM3, MIF, KLRK1, SLFN11, CDC16, JAG1, NOTCH2NLA, SORT1, CD59, PCDHGC3, CDK7, SCNN1A, UHRF1, RPS6, NOTCH2, PLEK, MYEOV, ATG7, TRAF6, CEACAM7, SFRP5,
CNR1, CTCF, ABI1, COLCA1, POU2AF2, MPO, CYP26A1, DICER1, NR0B2, BAG1, PCDHG@, FRMPD2, ELMO3, GJA1, RAB22A, SLC5A1, EIF3B, SERTAD1, FAM133A, HAS2, RPL29, PDGFB, C3, MTCH1, ODAD3,
OGT, CD34, ADRM1, GPR162, NFKBIB, TRAF3, UBC, NR3C2, SLC15A4, SULT2A1, MUC13, CASP10, CXCR1, CMPK1, APOE, ARHGEF7, TYR, METAP1D, COASY, ARL3, RALBP1, ANGPT2, NFKBIE, ROR2, MST1,
CXCL2, ENO1, MAT1A, CDHR5, PLPP3, FOXF1, SMAD7, NRG4, SERPINH1, TTYH2, ARHGDIA, HDGF, FGFR1, SFRP1, MMP3, MYL12A, AHCY, UFD1, CRABP1, SLC16A3, B4GALNT2, EPHB1, CCNE2, IMP3, OGG1,
NLRP6, ASCL2, GCLC, EP300, SOX9, HSPB1, FGFR3, MUS81, USP22, ST6GALNAC1, RBP1, TWIST1, HK1, CALU, TUBB6, CPA1, TRIM41, RUNDC3B, STON1, SKP2, B3GALT5, PRNP, DLG1, MAP3K21, CCNB2,
CDK8, AGR2, E2F1, ZNF703, BAG3, TIMP3, FUT4, IHH, MLKL, HLA-DMA, UBN1, ZEB2, PRKG2, PLAUR, DSC2, SDCBP2, RECQL5, CSGALNACT1, MAEL, EFNA1, GGT1, THSD1, SAMD14, TNFRSF9, PIK3CG,
SENP1, CD47, ID1, IPCEF1, TNFRSF25, MBD4, TRPC1, CALB1, RIPK2, CASK, DPY19L1, CAV2, SPANXB1, RAB6A, IRAK2, SLC10A3, IRAK1, PLS3, GNL2, GIPC2, AFAP1L2, PTP4A3, RBMX, MIR15B, CTSC,
TMEFF2, SEC23IP, UGT2B15, HADHA, CEP55, REPS1, CHI3L1, UBB, GAA, SLC6A1, PRSS8, TFB2M, TNFRSF6B, FUBP1, KIF11, MED8, SERPINE1, CCR7, MT1G, MIR27B, ITGA1, RALA, SLCO6A1, SLC22A3, CIAPIN1,
PCNT, BUB1, HGS, CD40, BRD8, POLI, G6PD, MIR93, PRAG1, UPF1, RNASET2, TM4SF5, ONECUT1, RIPK3, STK17A, NR2F6, SLC43A2, NDUFC2, TBX1, ABCB11, CSNK2A1, SDHAF2, SLC22A8, CDH3, CEACAM8,
CALB2, CT47A9, DTYMK, RELB, RNF26, ITGB2, CASP5, SLC52A1, NR5A2, ERN1, CAST, USP5, GTSE1, SCNN1G, YPEL3, CYP2E1, YBX3, ASCC3, PTK2B, GLP2R, IRX5, CYP2C8, TFAP2A, CDKN2B, UBE2Q1,
UBE2Q2, ING5, STRADB, ING3, MIR26B, PCSK1, TAF12, LGALS8, GNAT3, GPBAR1, BRAF, NSMCE2, EDA2R, C1GALT1, DEFA6, EDAR, TAS2R38, ITPR2, RNF125, MELK, PTP4A1, MGAT3, ADAM19, XCR1, TRIB1,
SREBF1, IRS2, GPR119, PAK4, GPA33, MCRS1, BTBD3, LPAR5, MACC1, ZDHHC9, ZNF148, H3-4, RARS2, IFT38, NDUFB9, LPAR4, TAS1R3, WNT2B, PLEKHG6, UGT2A3, CDC14B, COPS5, UCP2, CHGA, PDX1,
NEK2, PAX4, B4GALNT3, ATP2A3, APRT, RFC5, E2F3, ARSB, BCKDHB, SEMA4F, NKD1, HHIP, ACTN1, TPGS2, PTK6, APOL6, NANOS1, NKX2-2, CD226, PYCR1, KHK, DKK3, SLC29A2, ABCC5, FARSB,
DNAJB8, HDAC4, MBL2, UBE2H, SUFU, GPR135, FHIT, SRSF2, RGCC, AXL, PGM1, PLP2, CENPF, NMBR, TRIM40, RFC3, OSBP2, OSBPL1A, RFC4, MRC2, SLC1A4, SDF4, RAB2B, PSMA5, APOBEC1,
PSMD4, TEX2, HLA-DRB5, DDX5, HLA-C, PON2, ZFYVE9, PIK3R3, SPINK4, TMPRSS15, ACO1, P2RY4, ERN2, SYNJ2BP, SLC13A2, TCF12, MYO9A, FAM13A, TRAK1, HSD17B2, NOCT, TNFRSF19, PPP1R1C, SLC19A1, CTPS2,
FAAH, CLIC5, SRPK1, ABCA2, MED19, MPP3, MAP2K4, IL22RA2, RABGAP1, MYO6, DAP, ERP29, ARSA, HTRA2, LTA4H, MAP3K1, RTEL1, AKT3, GAL3ST4, BEST4, GAL3ST3, ISL1, NMB, FPR3, VSIR,
FZD1, GPC3, NUBP1, NSL1, PRPS2, GRK5, CDKN1C, GNGT1, KHDRBS1, CHMP2A, FGF18, CXCL9, KCNN1, GML, TRADD, COX6B1, CYP51A1, DGKZ, ACKR3, MYBL2, DEAF1, MIR186, CCNY, CTHRC1, TSEN54,
JAG2, MT1F, FGF12, RAB25, SIGLEC11, CLCA1, LMO7, SKIL, RCCD1, ZBTB7A, GRK6, TKTL1, GNPDA2, AGFG1, KRTAP11-1, CAPN8, ABCA10, GABPB1, MTO1, MARCKSL1, NPR2, STK3, PA2G4, ACACA, GLI3,
TACR1, GSTM5, MEX3D, CCR1, TP73, SLC28A2, NKX6-2, HS3ST1, TGFA, ABCA9, RHOBTB1, CTNNA3, SLC6A14, SNX18, GALNT1, PAX6, FBXO5, PON3, GRK4, SLC15A2, TUB, PDGFRL, CLEC4G, ONECUT2, MZF1,
PIK3C3, HEMGN, LCP1, MIR191, KIF23, SND1, STK26, CLPB, RETREG1, GAGE12G, PHF13, NEK8, KCNA1, RALY, ABCA6, PPM1D, CARD16, CPA5, OSBP, MIER1, PDIA3, FCGR3A, POLR3D, BTG3, AGO2,
RPA2, OAZ2, IL11RA, RALB, RHOA, MTMR3, ABCA5, KIF15, SLC6A19, CYTH2, TNFAIP3, NCK2, TRAPPC4, BCAT2, REG3A, EEF2, BARD1

Gene set: intestinal cell line
